Disease: primary autosomal dominant microcephaly 18
Species: Xenopus laevis
Database: Alliance of Genome Resources disease annotations
Description: A primary microcephaly that has material basis in heterozygous mutation in the WDFY3 gene on chromosome 4q21.
Identifier: DOID:0070295
Synonyms: MCPH18; WDFY3-related disorder
Parent terms: is a autosomal dominant primary microcephaly
Evidence codes: IEA electronic annotation

Associated genes (2):
- wdfy3.L (WD repeat and FYVE domain containing 3 L homeolog): implicated via orthology, IEA based on WDFY3 (Hsa)
- wdfy3.S (WD repeat and FYVE domain containing 3 S homeolog): implicated via orthology, IEA based on WDFY3 (Hsa)
